Transcription factor: PLAGL2 (PLAG1 like zinc finger 2)
Species: Homo sapiens
Database: ChEA3 tissue library, lung
Content: genes co-expressed with the factor in samples of this tissue

Co-expressed genes (300):
FOXP4, BRPF3, HIC2, TP53BP2, BCORL1, POM121, SMG7, NCOA6, SCAF4, POM121C, PROSER1, SPRED2, BRD2, PATL1, ZBTB5, EP300, ITPKC, KLF5, PRRC2A, STAU1, ATXN2L, HOOK1, ZBTB39, BCL9, ZCCHC14,
NUP153, CREBBP, HCFC1, CNNM3, AMBRA1, ARHGEF5, SLC41A1, CNNM4, AC112497.1, RBBP6, PIGZ, CCNK, TET3, ASXL1, MED14, ANKHD1-EIF4EBP3, PPRC1, SERTAD2, SREBF2, GATA6, PHF8, SLC25A44, UPF1, PPP1R10, SPRY4,
ADGRL1, ZNF384, MAML1, TOB2, DUSP8, SMPD4, CNOT3, ZMYM3, SMARCC1, CBL, LARP1, STK35, SLC7A1, BRD4, BAHCC1, TCF20, UBAP2L, ELF4, TOP1, ERF, EPHA2, CAMSAP3, TRIM74, TENT4A, SOX9,
FBRSL1, ATN1, SNRNP200, ARHGEF34P, PRPF8, PTBP1, REXO1, TMEM131, NR0B2, TAB2, DVL3, MDC1, TM9SF4, SYNCRIP, LINGO1, NUCLEOLIN, TOX3, ILF3, SF1, PHC1P1, VANGL2, STX3, FAM168B, RPL12P25, LMTK2,
ERRFI1, EIF3A, ZXDB, CHERP, OSTCP2, AGO2, SPEN, ADNP2, SRCAP, AC072052.7, GNAS, CDC50B, SAFB, TAF4, MED12, CS, HRH3, ZBED4, BAG6, RFX7, MEX3A, OCRL, TP53INP2, GSK3B, MARK2,
ATG4D, ZSWIM6, CSRNP2, RP11-709P2.1, TMEM201, ARC, IGF2BP2, RCOR1, ZKSCAN2, FBXO28, TXLNG, MEX3C, KIF25, RP11-586D5.3, TRIB1, ZNF142, SLC25A23, ATP1A1, KLHL15, SNRPGP13, STARP1, PTP4A1P1, HNRNPD, AC021876.4, RPS15AP3,
OSBP, FUT9, CPSF7, ARL5B, RP11-317G22.2, HNRNPA3, CBX1, RP11-432M8.17, TRIM24, SAMD4B, FAM193A, KRT82, PIK3C2A, GAREM1, ZNF703, MAST2, PRSS2, GMEB2, RPRD2, RP11-750I4.2, LGR5, PHB1P1, ARMH2, RPS6P2, SUFU,
ARID1A, BAG3, LDLR, SAP130, AKIRIN1P2, RPRD1B, LARGE2, BTBD3, OVOL1, CCNYL1, TTLL4, PTPRF, HUWE1, RAI1, RAB25, CCDC120, FXR1, CTAGE4, RP1-125I3.4, XPO5, MAP2K4, NUP210P1, CACHD1, FBRS, SIRT1,
WIZ, SRF, SPINDOC, TICAM1, KDM6B, NUP98, RP11-551G24.2, SCGB2A1, HNRNPA1, ETF1, ICAM4, MED26, RTL5, GALNT3, CDC42EP4, KHSRP, HNRNPUL1, OR2A5, MEN1, FOXJ3, RNF44, HNRNPUL2-BSCL2, SIM2, PHYHIPL, SIN3A,
RPS17P13, PRR36, SEC16A, ZC3H18, SMARCD1, SCAMP5, C3orf52, ZNF768, RP11-20P5.2, UBQLN1, EIF4G1, ACVR1B, ADAM20P3, SLC38A11, SF3A1, CNTROB, CCNJ, BAIAP2L1, PRRC2B, USP24, PLEKHH1, ARHGAP32, CCDC6, CDK8, DUSP7,
CRY1, PAK6, NECTIN2, GNL1, CIC, NOLC1, SLAIN1, OR11H1, WNT4, MEIS2, ATAT1, RP5-1057J7.1, SLC2A3P1, SETD5, ATP13A2, SLC29A2, BCOR, TRIM71, NFYA, OCLM, CAPRIN1, ZDHHC23, CDC7, RP11-432M8.9, WEE1,
TRAJ41, EFNB3, SSH3, PKP4, PRRC2C, CKS1BP7, UBA1, SIK3, ZBTB42, ZNF711, XXBAC-BPG32J3.22, B4GALT5, XXYAC-YRM2136_A.2, ZC3H12A, ZBTB21, ARHGEF19, MLLT1, HIRA, ZNF318, GOLGA2P10, INPP5J, SIRPAP1, CACFD1, ZCCHC3, PHC1
